Gene list: intermediate stratum of 5BL
Species: Mus musculus (genes given as human orthologs)
Database: Harmonizome dataset Allen Brain Atlas Adult Mouse Brain Tissue Gene Expression Profiles
Set type: tissue
Association: gene-tissue associations by differential expression of gene across tissues
Measurement: gene expression by in situ hybridization

High expression (468):
TGFB1I1, ZNF18, SPSB2, ZNF605, ERCC5, TAS2R60, ZFP3, ANO4, EFCAB11, BCL6B, ADAMDEC1, FAM228B, NAPSA, TONSL, TMPRSS12, CFAP107, HOXD9, KIF12, SLC35A3, PIGQ, SLC38A4, SAMD11, IARS2, WDR35, SMG8,
PLD1, CHD9, ARRDC5, IL22RA1, ITPKC, EI24, SAP30L, SPDL1, CD48, TEX36, RPA2, GTF3C6, PLG, PLXNA3, PRRG4, CALHM4, C16orf86, TTC9C, ARAP3, KCNK9, BBC3, UNKL, TTF2, SPACA3, YTHDF2,
TBX15, ACADM, ATPSCKMT, ASPG, MRGPRF, TXNDC9, ARMCX6, TMIGD1, PRR18, IMPG1, LPP, PTCD2, OPA3, ADAMTSL4, TTN, TM7SF2, PLAC8L1, WDR11, STEAP4, SURF6, CCDC51, COQ7, HMOX1, DNAJC1, ANGPT4,
HAO1, OR8D4, PCDHA9, KAT5, FBXL15, SKP2, CYP7A1, THUMPD1, ZC3HC1, ERAL1, PRSS22, TICRR, SPMIP9, FLT4, BBOX1, TMEM252, LAMTOR4, ZNF143, MFSD6L, SLC27A3, TRIM7, GSDME, UFC1, CHRNA1, RND3,
DNTTIP2, ADGRG2, AXIN1, ARID3A, TUFM, KIN, KCNA10, FST, GSTM1, MTRFR, TAF4, DBX1, DNAAF11, HIGD1C, TNNI3K, USP39, PYCR3, HS6ST1, PIGZ, SLX4, CC2D1B, EDN3, TNNI2, ENTPD6, PRAP1,
USP50, E4F1, C14orf119, TMEM39A, DHRS3, EHHADH, CRBN, CD302, TBXT, PGR, CCDC116, USP44, GAS1, KDM5D, SOX21, UPB1, GGT6, MTO1, ZNHIT1, NEUROD4, RRAGA, PRSS42P, DDX47, RAB30, ABCC2,
BCAS3, WNT4, YTHDF3, C1QL4, MNAT1, CIMIP2B, NUBP1, TMEM143, PNLIPRP1, POLR2A, ADAMTSL5, SCPEP1, PYROXD1, ALLC, PEX14, EYA3, RXFP4, EID2, FANCD2OS, FSIP2, EFNA4, FSHB, LYNX1, DCUN1D1, PNPO,
MCAM, FLT1, SZT2, PRDM11, TMEM38B, CREB3, LRRC27, SMU1, SLC25A3, NAT1, PPIH, HES6, PUDP, RIC3, SEZ6L2, ZCWPW1, ZZZ3, METTL21C, HMGXB3, MID1, IL36A, FANCM, CXCL16, TRAF2, BPIFB1,
SLC45A3, GJA3, PLET1, KLHL15, WDR74, ZDHHC19, PDCD11, OR1I1, MED30, DCTN3, UBD, SYT15, LSM4, ZNF169, RARS1, PLEKHG3, EEA1, PYCR2, TARS2, ZZEF1, PCYT1B, KLF1, SNRPB2, TEDC1, FAM216B,
BIN1, LRRC69, XK, SIGMAR1, TYW1, CSRNP1, BAX, INCA1, MOSPD1, RFK, NDUFS6, PROSER1, NDUFB10, BLMH, HCK, POFUT2, DES, PASK, SLC30A9, PRRX2, SARM1, PLD2, FANCA, METAP1, ABRAXAS2,
NOX3, SC5D, HMG20B, ADAMTSL2, SMIM12, SPMAP2, PLLP, TTBK1, CRYGS, KASH5, SLC16A12, CLRN3, TMEM62, APC2, INHBB, TBXAS1, STAT1, ZNF638, S1PR4, MRPL37, RAP2C, MAP1LC3B, NR1D1, FOXD2, RELB,
OPTN, RHOQ, COLGALT2, EPRS1, REL, GFUS, PHOX2A, CRISP1, PEX16, PLAC8, OCM, ZNF780A, RD3, TMEM50B, DIPK1A, PDE6B, C3orf38, REEP5, C19orf53, IRAK1, RANBP1, ZNF420, DNAJA3, STAT2, CPAP,
MRE11, SLC18A3, SPRTN, HAPLN1, SLC1A7, RTN2, GSTM3, CDV3, EMILIN2, SLC7A5, LIG4, EID3, STAB2, CNOT6, DNAH8, THAP12, STYXL1, PDCD2, ARID4A, COPZ2, MOSPD3, MRPL18, SUSD3, ELAPOR2, MIX23,
RIDA, ACTR1A, TMEM11, TMEM87A, MLANA, PGGHG, RINL, BTD, DDX21, ANKRD28, NMUR1, PTPRU, MMRN2, CTXN2, NOD2, GRHL2, CD69, EIF4E2, PHYKPL, ZNF503, AKAP10, SLC25A17, VDAC3, SLC36A4, UBLCP1,
NR1D2, MYH14, CPEB2, KLRD1, ZC2HC1B, CARHSP1, AGR2, KCND1, PRMT3, ARHGEF1, STK31, MKRN1, CNIH1, ANKLE1, C4orf50, BSG, EXOSC3, PGCKA1, PARP16, NOX1, ZFAND2A, KPLCE, PRR14L, HMCES, GSDMD,
BORA, CDKN2D, GLRX3, KLHL18, S100A16, PPIP5K2, NUDT7, LAMTOR3, CYSLTR2, ITPRID1, COQ5, LCP1, SMURF1, MRPL47, ATP5IF1, FGFR2, ASPDH, TNFRSF12A, SHLD1, THRSP, LRSAM1, ALDH1L1, NUDT22, POC5, ATOX1,
DIS3L, MRPL51, INA, PCSK7, NHERF2, PILRB, BEX3, PHYHIPL, ATP5PF, GJB1, SHCBP1, KIF5B, ACTB, PHOSPHO2, FAM89B, TCTA, LETMD1, PAK4, NDUFAF7, ASTE1, SORD, NSUN4, TRIM39, RWDD4, NHLH1,
SAMD3, SPACA7, PLEKHS1, NDUFAB1, ACBD3, KIAA1614, NCKIPSD, SLC9A8, ACTA1, SRP19, YWHAH, CDC34, CAST, RARA, MYL1, SHCBP1L, FASTKD1, VSIG1, ALDOC, UBE2V1, DHX37, GHRH, NOC3L, HSF2BP, CDCA4,
SRPRB, EIF3F, OR5A1, ADRA1A, ATRAID, SPINK5, KLHL24, FNDC8, ZBTB18, CLDN12, TIRAP, SPRY1, TUBB4A, CNST, EIF5, GPR37, RPL12, DNAAF6

Low expression (406):
FRMD6 ACTRT2 APH1B GKN2 IL17RA SCN3A MESP1 TCP11L2 TES P2RY1 ZBTB37 RS1 OR4E2 POLR2D ZNF616 FRAT2 OR13A1 ARID5A STRC KRT79 GPR20 SLC66A1 SLC47A1 DSC3 TSLIG2
MOV10 ZFP41 TMOD4 CTDSP1 ZNF551 COMMD2 ALAS2 OR8I2 OIP5 LOXL4 MMP14 GATA5 GCM2 DUSP12 TPM3 SEC61A1 SCUBE2 TNFRSF18 EHD2 TNS3 PCDHGB5 EFCAB9 IRF5 PRSS33 GAL3ST2
MMD MEI1 STK32B ERO1B HES5 ATP7A PLXNC1 KLF5 PIP5K1A ARHGEF39 LCMT2 MNMIP1 FIRRM BRD9 ARHGAP1 ZNF613 NDST1 PODNL1 COL4A3 TOM1L1 OR4D6 GLDC CYRIA GAL3ST3 RIPOR2
MGST2 MCUR1 UGGT2 THOC1 SGIP1 ESM1 ZNF14 SAFB C8orf76 SNX15 LPCAT3 OR51B6 THBS4 OR1L8 QRFPR NADK CDK1 ZNF22 MUC15 UNC5C SRSF11 SDC3 AXIN2 ERMAP GALR3
MPP7 ARGLU1 ZIC1 PTPN2 FGF5 TMEM202 TXNL4B NXPH3 KIF4A TMEM91 IL17RE TRIM38 BMP2K BRPF3 DCLRE1A TMPRSS11E RP1L1 VASH1 SLC52A2 MORF4L2 FKBP10 PRR15L TAC1 SAXO2 GRK3
CHP2 FAP UNK SEPTIN12 CCNG1 DBX2 ZNF43 SLC25A38 CEP57L1 FIZ1 MTARC2 TNRC18 TRAM1L1 SLC38A11 KMT2C PCDHGA4 E2F2 KLK12 PCDHGA10 BCOR CYTIP ALOX12B PTPRA BRD2 MPDZ
PCDHGA5 C1QTNF3 HIVEP2 CIMIP5 SIPA1L1 ATF5 NPAS2 DPPA2 ZNF91 DISP3 AQP2 FSHR SMC4 CCDC82 ZCCHC24 GPR35 SLC22A6 SMARCC2 MAP2K1 XRN2 ITGB2 E2F5 SLC17A4 LSM6 CYBA
PRRG3 SYT1 FRMPD2 SMC1B RASAL2 IFRD2 CNFN HMGN1 C16orf96 COCH ZDHHC6 MRC2 PDZRN3 ADGRF2P GRXCR1 SLC68A1 APOLD1 HYAL4 TICAM2 MID1IP1 ITGAL RSPH4A ELK3 ALG3 RCN1
THEMIS CALCRL PLEKHG6 PRR3 CCDC59 SLC60A1 SEL1L3 ARHGEF19 ZER1 MPP2 SMIM24 MAP7D3 MIMS2 TMEM121B MGAT5B PPP1R10 JADE3 OPCML NETO2 SDCCAG8 TPD52 HPS1 USP24 CHST11 PAQR3
LRRN2 CYP21A2 ADAM18 HOXC12 PAX3 COQ4 CAV3 SLC9A2 IRAK4 SERGEF EGFR SPHK2 COMMD7 ECHDC1 RYR1 NCKAP5 SMAD2 ZC3H3 MMP25 ZMAT1 STOX2 CDH15 CELF2 GRTP1 SMC3
FBXL3 OSGEP ROR1 SLC16A11 AQP3 TUB AGO2 GNB4 CNEP1R1 LZIC TXN2 TTYH1 HIF3A SPATA4 KPTN CACNA1S YAE1 CFI GRIK3 SMPD3 PATE2 FXYD5 QSOX2 BMP2 CLK4
TNRC6B CPED1 SPRN GPR151 ANKS4B RAPGEFL1 SMARCA1 ZNF292 PCDHGB2 MYEF2 C19orf67 MBD4 QPCTL CYP3A7 TVP23B KRI1 PPT1 KCNF1 KCNK18 SLC11A1 COLEC12 POFUT3 ATP13A1 CXCL14 KLK10
CNOT3 TRIM40 GRB7 SPNS3 NWD1 CATSPERD ARL13B PIWIL4 CAMK2A ADAP2 GPR39 CPPED1 WASF2 FADD CENPK FCGR1A DHTKD1 ITIH4 ELMO2 MRAS SLC7A11 DSCAML1 MYBPH SPTBN1 AIPL1
OR14J1 PDX1 ST14 WDHD1 GSC DDX5 KLHL22 DRC5 SQOR GLOD4 THBS2 HILPDA PLPP5 ZC3H6 RPL21 GDF6 EP300 OR2V2 NOC4L P2RY6 ILK SRGAP1 WDR83 GPR26 P3H3
SAMD8 SH2D4B PISD PIK3R6 ZNF697 CATSPERG CTNND2 RINT1 PCSK2 XRCC1 ZNF606 SLC12A1 RELN POLD3 RRAGD FKBP5 CPSF7 CRX ETV5 SASH3 TSACC PDXP TMEM263 SH3BP2 CYYR1
SYCP1 UNC5D TAF6 GPR33 CHCHD4 DMRTB1 KCTD12 LIX1 NCKAP1L HACL2 ESYT2 C17orf75 SLC39A8 IL5RA VPS13B NUP88 NIPAL2 TINAGL1 ANPEP KCNU1 FNDC9 PCDHGA8 CCDC17 SEMA4C HECTD4
AMOTL2 DCAF12L2 CTRB2 TSPAN14 FAM107A CRMP1
